GO term: GTP binding
Species: Danio rerio
Database: Gene Ontology annotations
Description: Binding to GTP, guanosine triphosphate.
Identifier: GO:0005525
Parent terms: is a guanyl ribonucleotide binding; is a purine ribonucleoside triphosphate binding; is a anion binding
Aspect: molecular function
Evidence codes: IBA biological aspect of ancestor; IDA direct assay; IEA electronic annotation; ISS sequence or structural similarity

Genes annotated directly (10):
- arl3b (ARF like GTPase 3b): enables, IEA; ISS; IBA
- gnl3 (G protein nucleolar 3): enables, IEA; ISS
- irge4 (immunity-related GTPase family, e4): enables, IEA; ISS PMID:16277747
- irgf1 (immunity-related GTPase family, f1): enables, IEA; ISS PMID:16277747
- irgf3 (immunity-related GTPase family, f3): enables, IEA; ISS PMID:16277747
- lsg1 (large 60S subunit nuclear export GTPase 1): enables, IEA; ISS
- rabl3 (RAB, member of RAS oncogene family-like 3): enables, ISS
- ran (RAN, member RAS oncogene family): enables, IEA; ISS
- rhot1a (ras homolog family member T1a): enables, IEA; ISS; IBA
- sec14l8 (SEC14-like lipid binding 8): enables, IDA PMID:28463110

Genes annotated directly: enables, IEA (235):
rab38b, septin3, zgc:172075, nras, gtpbp3, si:dkey-204a24.11, thg1l, sar1aa, si:ch73-308m11.1, arl13b, si:dkey-58f10.6, si:dkeyp-30d6.2, irgq1, gna11a, adss2, zgc:172065, si:dkey-32e23.4, rab3db, arhgap35b, septin9b, gvin1l, ifi44f4, lrrk1, rhogc, rab44,
ehd4, si:dkey-13a21.4, si:dkey-23k10.5, rap2aa, si:ch73-171o20.1, arl13a, mrasb, agap1, dnm1b, arl8ba, si:ch211-282j17.12, si:dkey-187j14.1, dnm1a, si:ch211-11k18.4, gimap, eef2l2, zgc:55558, gtpbp2a, gbp3, adss1, rasl11b, si:dkeyp-59c12.1, rerg, dnm3b, mxh,
suclg2, zmp:0000000527, rab3b, opa1, rap2ab, gnal2, septin12, gfm1, ifi44a8, gnaz, zmp:0000000912, septin4b, gnat2, si:dkey-85k7.12, gna15.1, agap2, rab41, gna15.4, gna11b, arfrp1, si:ch211-285c6.4, mrasa, septin9a, gtpbp6, agap3,
septin15, hbs1l, si:ch211-209n20.1, eif2s3, mxg, ehd2a, si:dkey-88n24.11, zmp:0000000951, rab5aa, si:ch211-285c6.1, si:dkeyp-69e1.8, rasl11a, lrrk2, eef1a1l3, zgc:112183, zgc:66473, rab3da, si:dkey-73p2.2, si:dkey-185m8.2, gtpbp1, si:ch211-210p4.6, rac1l, efl1, srpra, rab26,
mxc, kras, si:dkey-1c7.3, gtpbp8, eef1a1l1, si:ch211-113e8.9, tuba2, septin7b, zgc:172131, gfm2, si:ch211-197g15.5, rab1aa, rabl2, mtg1, nkiras2, gna14a, urgcp, gmppb, zgc:172091, septin5a, eif5b, septin4a, rab27b, si:ch211-11n16.2, rnd1a,
rab32b, mxb, dapk1, si:ch73-170d6.2, zgc:194443, eef2a.1, rhoua, mfn2, zgc:158270, septin8b, zgc:158417, si:dkey-187j14.4, rap1ab, mxe, septin8a, cplane2, arl15b, si:dkeyp-67a8.4, zgc:171704, rasl10a, rab19, arl16, septin2, cdc42l2, rab18b,
gtpbp1l, gbp2, eral1, mfhas1, si:ch211-282j17.13, rab13, rergla, unm_sa1506, rhobtb2a, rap1b, rasef, rabl6a, zgc:113625, nkiras1, zmp:0000000606, gna12b, zgc:64012, ehd3, tuba4l, rab11al, rab40b, septin5b, mxd, rab38a, si:ch211-113e8.5,
zgc:122993, arl15a, gna15.3, gtpbp2b, si:dkey-175d9.2, gbp1, si:dkey-16l2.16, eef2a.2, arl8bb, rnd2, diras2, mxf, eef2b, si:ch211-110e4.2, mfn1b, adss2l, gnaq, si:ch211-214j24.15, septin6, rasd2b, dnm2a, gvin1l2, guf1, srlb, dnajc27,
rasl12, zgc:63587, gnas, si:dkey-110g7.8, diras1b, si:dkey-120c6.5, zmp:0000000845, arl10, mfn1a, si:ch1073-365p7.2, gna15.2, rab14l, mxa, rab35a, bms1, srp54, rab20, arl8a, ola1, rasd2a, rab9b, arhgap5, rab30, rab3c, zgc:110286,
ifi44f3, dnm1l, rab38c, srla, eefsec, dnm3a, rab5b, si:ch211-139n6.3, arhgap35a, rab21

Genes annotated directly: enables, IEA; IBA (50):
- si:ch211-133l11.10 (si:ch211-133l11.10)
- rab42b (RAB42, member RAS oncogene family)
- cracr2aa (calcium release activated channel regulator 2Aa)
- rrad (Ras-related associated with diabetes)
- rhot2 (ras homolog family member T2)
- gtpbp10 (GTP binding protein 10)
- rhoj (ras homolog family member J)
- rhoab (ras homolog gene family, member Ab)
- rhobtb1 (Rho related BTB domain containing 1)
- tubb1 (tubulin, beta 1 class VI)
- rhocb (ras homolog family member Cb)
- rab25a (RAB25, member RAS oncogene family a)
- mtg2 (mitochondrial ribosome-associated GTPase 2)
- cracr2ab (calcium release activated channel regulator 2Ab)
- rhoac (ras homolog gene family, member Ac)
- rab6a (RAB6A, member RAS oncogene family)
- trim23 (tripartite motif containing 23)
- tuba1c (tubulin, alpha 1c)
- rab11a (RAB11a, member RAS oncogene family)
- rhoh (ras homolog family member H)
- rragcb (Ras-related GTP binding Cb)
- si:dkey-34d22.2 (si:dkey-34d22.2)
- unm_sa911 (un-named sa911)
- rab31 (RAB31, member RAS oncogene family)
- gbp4 (guanylate binding protein 4)
- arl6 (ARF like GTPase 6)
- rhobtb4 (Rho related BTB domain containing 4)
- arl3a (ARF like GTPase 3a)
- arl14 (ARF like GTPase 14)
- zgc:77650 (zgc:77650)
- rab4b (RAB4B, member RAS oncogene family)
- arl5a (ARF like GTPase 5A)
- tubb6 (tubulin, beta 6 class V)
- rabl6b (RAB, member RAS oncogene family-like 6b)
- tubb2b (tubulin, beta 2b)
- tuba1b (tubulin, alpha 1b)
- arf5 (ADP-ribosylation factor 5)
- si:ch1073-165f9.2 (si:ch1073-165f9.2)
- rasef2 (RAS and EF-hand domain containing 2)
- rhoaa (ras homolog gene family, member Aa)
- rab34b (RAB34, member RAS oncogene family b)
- rab4a (RAB4a, member RAS oncogene family)
- tube1 (tubulin, epsilon 1)
- rhoub (ras homolog family member Ub)
- si:ch211-114n24.6 (si:ch211-114n24.6)
- rab33bb (RAB33B, member RAS oncogene family b)
- atl1 (atlastin GTPase 1)
- rhoga (ras homolog family member Ga)
- rragd (ras-related GTP binding D)
- rhobtb2b (Rho related BTB domain containing 2b)
